Phenotype: resistance to chemicals: increased (zinc dichloride)
Species: Candida albicans SC5314
Database: Candida Genome Database phenotype annotations
Parent terms: is a resistance to chemicals: increased

Genes whose perturbation gives this phenotype (1):
- PHM7 (Phm7p): null, homozygous diploid, classical genetics PMID:29866033
